cellular aldehyde metabolic process (GO:0006081)
Drosophila melanogaster, FlyEnrichr library GO Biological Process GeneRIF Predicted zscore

Set type: genes predicted for the term from their co-expression with genes already linked to it

Genes (103):
Chc, Gtpx, zfh1, fs(1)Yb, cindr, Moe, raw, Cog7, PPO3, Nsun2, Vps16A, Dark, egr, Hrs, SPARC, pnt, Cdc42, sktl, Pak3, pds5, Pi3K92E, AlaRS, Hem, Arf1, EndoGI,
Cyfip, l(2)gd1, MTF-1, kst, Xrp1, Syb, Sara, cpb, gammaCOP, cpa, Stam, Rip11, Ide, spz, Vang, LanB2, yata, Gale, sau, Vps35, pes, Manf, Gp93, Ge-1, Cul4,
Sec6, SCAR, GM130, yki, Apc, babo, scf, Akt, ush, bsf, TER94, ena, Rab6, Graf, Pngl, Dp1, spi, RhoGAP18B, mst, Rab11, SREBP, Strica, Opa1, sw, Pvr,
Xbp1, Act42A, loco, drk, scra, Khc, shrb, CG3251, CaBP1, CtsL1, LKRSDH, cora, GlyRS, Tbce, beta-PheRS, Rala, Swip-1, Exo84, Jra, mop, CDase, Pat1, SMC1, blanks, sqh,
Myo31DF, MAPk-Ak2, RNaseZ
